# lymphocyte mediated immunity

Organism: Homo sapiens
Source: Harmonizome dataset GO Biological Process Annotations 2025
Set type: biological process
Association: gene-biological process associations from curated gene annotations
Measurement: association by literature curation

Any process involved in the carrying out of an immune response by a lymphocyte. (Gene Ontology, GO_0002449)

Genes (18):
C4BPA, BTN3A2, SLA2, CD46, KLRD1, CR2, MYO1G, BTN3A3, KLRC2, CD70, TYROBP, SCART1, MSH2, CR1L, GNL1, CD8A, JAG1, CR1

Link: http://amigo.geneontology.org/amigo/term/GO:0002449
